# HOXC6 (homeobox C6)

Organism: Homo sapiens
Source: ChEA3 tissue library, brain
Content: genes co-expressed with the factor in samples of this tissue

Co-expressed genes (300):
FNTAP1, HOXB6, HOXC9, HOXB9, HOXA5, RP13-225O21.5, HOXA9, CTD-3066C23.1, QRSL1P1, RP11-444J21.2, PHB1P13, HOXA6, HOXC8, MNX1, HOXB8, MICE, HOXB7, RP11-480G7.2, AC138517.4, RPL18P11, GREM2, HOXB3, KIF26A, PRELID3BP10, TMEM200B,
HRC, AC009336.19, PSAT1P3, SLC18A3, PCDHB19P, RP4-631H13.5, PRELID3BP3, BTF3P11, HOXA7, HOXC5, GDF3, NGFR, H3-3A, ISL2, RP11-1348G14.6, C11orf52, RBP1, SETP7, CD24, HOXC4, MYF5, COTL1, RP4-597J3.1, IGDCC3, RP3-477M7.5,
LSS, RPL35AP21, DEFA8P, SNX19P2, NKD2, NEFM, FIGNL2, RP11-397P13.7, GRAMD4P8, PRDX2P4, ERH, SCOCP1, RP11-1O7.1, RPL10, KCNH2, UBE2NP1, RP1-199H16.6, LRFN1, DEFA9P, CDK7P1, RNF122, CDKN1C, POU3F1, NAMPTP1, ONECUT2,
CALCB, ST20, VDAC1P5, CBX1, TUBB2B, LIMD2, PCGF3, RCN2, NOP53, QPRT, UGT1A9, NHLH1, CPSF7, ABHD17AP4, EPB41, CUEDC1, SPSB4, MARCKSL1, KDM6B, CIB2, VAX2, RARA, RPL39P31, LENEP, IMPDH1,
HNRNPAB, RP11-445O16.2, IRX3, HOXB1, RPL38, NACA, RPL11, TMEM191B, RP4-799P18.5, SECTM1, FADS3, TPGS2, MACROH2A2, PCBP2, TSPAN18, RXFP3, BOD1L2, RPL36, GPC2, RBM22P2, RTL8B, ENTREP3, PCBP1, PLD4, PTMS,
NDUFB4P3, TUBA4B, LA16C-349E11.1, FAM89B, RPL28, RP13-619I2.2, DRAXIN, PPP4C, PRDX1P1, LHX3, HS3ST1, SMARCA4, GATA5, RP11-288G3.3, RP11-476J6.1, RPL37, LYPLA2, PRPS1P1, P2RX3, RP11-123M21.2, PAQR7, YBX1, ARID3A, PLXNA3, FNDC5,
VANGL2, HNRNPA1P36, PAK2, SLC25A3, RPL31P53, CHRNA5, SUSD2, KDM7A, VAV2, RP11-354K4.1, MEX3B, LINGO4, MEX3A, BACH2, ZNF863P, COMP, RGMA, RPS20, DPYSL5, PDPN, RP11-169K16.8, MTND1P8, RPL18, TUBB3, EFNA3,
CTD-2335O3.2, RPS21, DPYSL4, RPL17, POLR2E, PCBP4, LAPTM4B, RPL10AP3, ISM1, RPL12, FDX1P1, ELAVL3, BAGE5, RPS16, HSPE1P8, MED15P7, APRT, AC007568.1, LRRC26, RPL7P3, BTF3, HOXD3, BTBD17, ZNF503, BRI3,
CHODL, RP11-302I18.1, CCR12P, CCND1, BTBD7P1, WFIKKN1, CCDC74BP1, RP11-170L3.2, DLGAP4, PABPC1, RNF24, DEFB133, EIF5AL1, BBLN, HMGN1, RP1-154J13.3, SLC2A4, PTRHD1, SMARCD1, NEUROD4, AC108059.1, RPL13, RPL7P13, BCL7A, DDX39AP1,
LTBR, AC016727.3, WDR86, CCDC177, SLC60A2P1, ZDHHC18, DMRT2, ALKBH7, RPL24, PAPPA, PPDPF, RPS17, SLC6A18, LRRN1, REPIN1, SCYL3, ECEL1, EIF4A1, RCC2, MTRNR2L3, TRIR, TMEM86A, MED16, OTOP2, WIZ,
YBX1P1, CCDC92, ILF2P1, DNAJC14, CYB5R3, PFDN2, RP1-140K8.2, KRTAP5-6, UBXN1, NKX1-1, TMEM132E, SFRP2, PLPPR3, RP11-223J6.1, RNF126, SNAP29, ZNF423, LYPD4, MAPKAPK2, RPS25, RPL8, NUDT11, OR9K2, HOXB2, RP11-220D10.1,
NF1P4, OR8B3, RPL35, RP11-11A9.1, GBP1P1, RNASE8, ERVW-2, POPDC3, TAF10, THRAP3P1, RP11-512N21.1, OR5BH1P, RP11-665E10.3, PIP4P1, SEMA3C, RBM3, RP11-452G18.2, RPS12P5, TBC1D29P, SAFB, CABP7, EIF5A, RPL35A, HOXA10, MRPL21
